Organism: Drosophila melanogaster
Source: Gene Ontology annotations
Aspect: molecular function
Evidence codes: IBA biological aspect of ancestor; ISS sequence or structural similarity

Genes annotated directly (3):
- Chpf (Chondroitin polymerizing factor): enables, ISS
- Chsy (Chondroitin sulfate synthase): enables, ISS; IBA
- Csgalnact (Chondroitin sulfate N-acetylgalactosaminyltransferase): enables, IBA

Shown not to apply (1):
- Chpf : enables, IBA

GO term: glucuronosyl-N-acetylgalactosaminyl-proteoglycan 4-beta-N-acetylgalactosaminyltransferase activity
Catalysis of the reaction: D-glucuronyl-N-acetyl-1,3-beta-D-galactosaminylproteoglycan + UDP-N-acetylgalactosamine = N-acetyl-D-galactosaminyl-1,4-beta-D-glucuronyl-N-acetyl-1,3-beta-D-galactosaminylproteoglycan + UDP.
Identifier: GO:0047238
Synonyms: glucuronyl-N-acetylgalactosaminylproteoglycan 4-beta-N-acetylgalactosaminyltransferase activity; glucuronyl-N-acetylgalactosaminylproteoglycan beta-1,4-N-acetylgalactosaminyltransferase activity; N-acetylgalactosaminyltransferase II activity
Parent terms: is a acetylgalactosaminyltransferase activity
